1,10-phenanthroline CTD 00001181
Homo sapiens, Enrichr library DSigDB

Set type: genes related to a drug: targets, kinase assay hits, perturbation signatures and literature links
Resource: http://tanlab.ucdenver.edu/DSigDB/DSigDBv1.0/

Genes (107):
STAT3 P4HA2 AKR1C4 HK2 VEGFA EHMT2 MIF RUNX1 PPP2R1B AK1 CBFB SLC5A7 ERCC2 HSP90AA1 TP53 ANPEP SOD1 SELE CAT EGLN1 PGK1 CYP19A1 NR5A2 SIX1 KDM4E
SERPINE1 AKAP9 DRD3 ALDOC CFTR SREBF1 HIF1A ANKRD37 PDK1 NUB1 CASP1 MBTPS2 TNNC1 TFRC HTT NLRP1 HIF3A ASPA LDHA NFE2L2 AQP3 HILPDA MDM2 NR3C1 ATXN2
ENO2 CYP1A2 GAPDH ARNT IDH1 NPPB PPARG CD86 MTOR AKR1C1 NR5A1 RBBP8 ACE HMOX1 AR EGLN2 AKR1C2 BNIP3L OCLN TNNI3 PDK3 LAMC2 PSPH EGR1 GPX3
MMP8 MAPT TIMM17A ATAD5 KCNH2 IL1R1 MITF TNNT2 TDP1 NR1H4 PLOD3 HK1 ESR1 PAX8 ALDOA KDM4A PRNP TACC3 CXCL8 SOD2 PPARD VDR HSPB1 CA9 BAZ2B
ENO1 AKR1C3 CD83 ICAM1 MDM4 AHR ATF6
